Organism: Xenopus laevis
Source: Gene Ontology annotations
Aspect: molecular function
Evidence codes: IEA electronic annotation; ISS sequence or structural similarity

Genes annotated directly (5):
- ndufaf7.S (NADH:ubiquinone oxidoreductase complex assembly factor 7 S homeolog): enables, IEA; ISS
- prmt5.L (protein arginine methyltransferase 5 L homeolog): enables, IEA
- prmt5.S (protein arginine methyltransferase 5 S homeolog): enables, IEA
- prmt7.L (protein arginine methyltransferase 7 L homeolog): enables, ISS
- prmt9.L (protein arginine methyltransferase 9 L homeolog): enables, IEA

GO term: protein-arginine omega-N symmetric methyltransferase activity
Catalysis of the addition of a second methyl group to methylated peptidyl-arginine. Methylation is on the terminal nitrogen (omega nitrogen) residue that is not already methylated, resulting in symmetrical peptidyl-N(omega),N'(omega)-dimethyled arginine residues.
Identifier: GO:0035243
Synonyms: protein arginine omega-N symmetric methylase activity; protein arginine omega-N symmetric methyltransferase activity
Parent terms: is a protein-arginine N-methyltransferase activity
